Organism: Homo sapiens
Source: Enrichr library GO Cellular Component 2026
Set type: genes annotated to a Gene Ontology cellular component
Resource: http://www.geneontology.org/

Genes (343):
ARL8A TLR3 GNA11 ENPEP AP3D1 SPPL2C SLC26A11 ABCA5 SLC17A5 SLC11A1 STK11IP FNIP1 ANXA6 SLC35F6 HLA-DMB BLOC1S1 RHEB NCSTN ATP6AP2 VPS13A HPS6 RRAGB GOPC TM6SF1 GPR137
TRPM2 ATP6V0A2 CYB561A3 DPP4 KCNK6 LYN GDAP2 SLC44A2 MCOLN1 STARD3NL PCSK9 PLEKHM2 SNAP47 DAGLB SEC22B AP1M1 SLC15A3 HLA-DOB ATP6V1A DAB2 ATP6V0E1 VPS35 AP1G1 HLA-DMA GNAI3
SLC38A7 VPS18 OSTM1 FLOT1 GBA1 PIP4P2 CD63 TMEM175 OCLN AP5B1 LAPTM4B RAB44 CLCN7 CLCN5 MCOLN2 SLC12A4 MFSD12 SLC2A6 RMC1 RRAGC ATP6V0B DEPDC5 TMEM165 ATP1B1 SPAAR
AHNAK SEH1L HSPA8 CLCN4 SLC30A4 LNPEP LAMP1 MFSD1 AP1M2 TFEB GPR143 CSF3R RILP MROH1 CDH1 ABCD1 VASN COL6A1 HLA-DRB1 NAPG MCOLN3 SLC37A3 AP1S1 ATP11C LAMTOR5
VPS39 ATP6V0C CTSD TMEM106B ATP6V1D MITF HLA-DRB4 IFITM3 CLCN6 LAMP2 SPPL2A CHMP1B CHMP4C STX7 VTI1B UBA52 P2RX4 SLC46A3 ENPP1 LAMTOR2 AP3M1 FCMR FLCN SAR1B SZT2
SEC13 ARRB1 ANPEP LRP2 LAMP5 OSBPL10 TMEM63A TMEM9 RAB39A TFE3 TM4SF5 RRAGA SLC17A9 AP1S3 STX17 CHMP2B SLC30A3 ABCA2 WDR41 EGF TMEM79 HLA-DPB1 LAMP3 ATP6V0E2 ATP11A
CHMP6 SPAG9 MYL11 DNAJC5 RAB5C WDR59 SLC7A11 HPS4 GPR137C FFAR4 ARF5 TSC2 PGAP6 SPHK2 MYO6 NPC1 GAA LAPTM4A RDH14 MIOS TMEM63B STX4 PLEKHF1 LITAF ANKFY1
CHMP7 VAMP8 IFITM2 TPCN2 NPRL3 ECE1 CLCN3 LRRC8E PI4K2A CFTR AP3B1 OCA2 ARL8B HLA-DRB5 GPLD1 WDR24 TMEM63C TMBIM1 ARF1 CP SLC7A14 SAR1A TASL RNASEK ATRAID
SLC66A1 DEPTOR AP1B1 ATP6V1F ATXN3 CHMP3 SLC39A14 CLN5 RAB2A SESN2 TPCN1 SCARB1 ABHD6 ATP6V1E1 CHMP2A RAB7A GPR155 CD74 WDR81 SLC30A2 PIP4P1 TBC1D7 KICS2 HLA-F TMEM44
MARCHF1 TMEM9B VPS33A ATP6V1C1 LRRC8A WDR11 TCIRG1 SPNS1 SLC29A3 AP1S2 SLC45A1 TRIM23 ATP1A1 HLA-DPA1 TSC1 VAMP7 HLA-DRA ATP13A2 GNB4 SLC2A8 SNAP29 GNB2 HLA-DQA2 NEU1 KPTN
TECPR1 ABCB6 HLA-DQB1 LAMTOR1 SPG11 SPPL2B LRP1 CHMP4B ABCC10 SLC49A4 B2M AP2M1 MYO7A HGSNAT ATP6V0A1 LAPTM5 ABCD4 SLC48A1 MFSD8 SLC38A9 GNAQ ATP6V1B2 ARF6 OSBPL11 PPT1
UBXN6 LAMTOR3 RNF167 ATP6V1C2 RPTOR ATP10B SCARB2 NPRL2 OSBPL9 SLC30A10 ANXA2 ABCB9 ITFG2 GPR137B VPS41 SLC11A2 DNAJC13 LMBRD1 PLA2G4E CLN3 GNAI1 CTNS ATP6V1G1 RAB14 TMEM192
MEAK7 CHMP5 TMEM150C RNF13 HLA-DQB2 CHMP4A MTOR ATP6AP1 ATP6V0D2 CD68 VPS16 ZFYVE26 HLA-DOA HLA-DRB3 MINAR2 SLC39A8 IRGM SLC36A1 GRN ACP3 RNF183 PSAP RNF152 PLD1 SLC15A4
STARD3 LAMTOR4 CHMP1A IFITM1 VLDLR UBA1 PRMT1 TLR7 SIDT2 NSF ATP6V0A4 ATP6V0D1 SLC31A2 VPS11 ATP6V1H NEU3 GNB1 HLA-DQA1

Gene list: Lytic Vacuole Membrane (GO:0098852)
